Gene list: Down in cancer, dataset: 9e5bc2e2b57b0b33ea4973119bbdabef
Species: Homo sapiens
Database: Enrichr library Enrichr Users Contributed Lists 2020
Set type: gene lists contributed by users
Resource: https://maayanlab.cloud/Enrichr

Genes (46):
- ACSM3 (acyl-CoA synthetase medium chain family member 3)
- ALDH3B1 (aldehyde dehydrogenase 3 family member B1)
- ANGEL1 (angel homolog 1)
- BTBD7 (BTB domain containing 7)
- CDKL5 (cyclin dependent kinase like 5)
- CEP68 (centrosomal protein 68)
- CLDN11 (claudin 11)
- DNAH9 (dynein axonemal heavy chain 9)
- DNASE1L1 (deoxyribonuclease 1 like 1)
- DYRK4 (dual specificity tyrosine phosphorylation regulated kinase 4)
- FAM76A (family with sequence similarity 76 member A)
- FUZ (fuzzy planar cell polarity protein)
- FYN (FYN proto-oncogene, Src family tyrosine kinase)
- GAS7 (growth arrest specific 7)
- GDE1 (glycerophosphodiester phosphodiesterase 1)
- GPRC5A (G protein-coupled receptor class C group 5 member A)
- HCCS (holocytochrome c synthase)
- IL20RA (interleukin 20 receptor subunit alpha)
- ISL1 (ISL LIM homeobox 1)
- LRRC23 (leucine rich repeat containing 23)
- MAGIX (MAGI family member, X-linked)
- MAMLD1 (mastermind like domain containing 1)
- MAN2B2 (mannosidase alpha class 2B member 2)
- MATR3 (matrin 3)
- MBTPS2 (membrane bound transcription factor peptidase, site 2)
- MDH1 (malate dehydrogenase 1)
- MED24 (mediator complex subunit 24)
- MEOX1 (mesenchyme homeobox 1)
- MTMR11 (myotubularin related protein 11)
- NCAPD2 (non-SMC condensin I complex subunit D2)
- NME1-NME2 (NME1-NME2 readthrough)
- NME2 (NME/NM23 nucleoside diphosphate kinase 2)
- NME2P1 (NME2 pseudogene 1)
- PHF7 (PHD finger protein 7)
- PIK3C2A (phosphatidylinositol-4-phosphate 3-kinase catalytic subunit type 2 alpha)
- PLEKHG6 (pleckstrin homology and RhoGEF domain containing G6)
- SCIN (scinderin)
- SKAP2 (src kinase associated phosphoprotein 2)
- SLC22A16 (solute carrier family 22 member 16)
- SLC38A5 (solute carrier family 38 member 5)
- SPATA20 (spermatogenesis associated 20)
- SYPL1 (synaptophysin like 1)
- TRAF3IP3 (TRAF3 interacting protein 3)
- WAS (WASP actin nucleation promoting factor)
- XYLT2 (xylosyltransferase 2)
- ZNF263 (zinc finger protein 263)
